# abnormal hippocampal fornix morphology

Organism: Mus musculus
Source: Mouse Genome Informatics, Mammalian Phenotype annotations of single-gene genotypes

any structural anomaly of the compact, white, heavily myelinated fiber bundle arising from the Ammon horn of the hippocampus in each cerebral hemisphere and projecting to the hypothalamus and the mammillary body

Genes whose perturbation gives this phenotype (2):
- Gli3 (GLI-Kruppel family member GLI3): Gli3<Pdn>/Gli3<Pdn> PMID:8026071
- Itsn1 (intersectin 1 (SH3 domain protein 1A)): Itsn1<Gt(pT1ATGBetageo)1Ruiz>/Itsn1<Gt(pT1ATGBetageo)1Ruiz> PMID:23447614

Further genes annotated to more specific terms (2):
- Mapk8ip3 (mitogen-activated protein kinase 8 interacting protein 3)
- Emx2 (empty spiracles homeobox 2)

Identifier: MP:0003006
Synonyms: abnormal fornix hippocampus morphology; abnormal hippocampus fornix morphology
Parent terms: is a abnormal hippocampus morphology
Child terms with annotated genes: abnormal hippocampal fornix size (2)
